Organism: Homo sapiens
Source: ChEA3 tissue library, other lower GI
Content: genes co-expressed with the factor in samples of this tissue

Co-expressed genes (300):
RRAS METTL26 FAM89B YIF1A VKORC1 POLR2L RABAC1 METRN ARF5 MAP1S PDCD5 SH3BGRL3 HCFC1R1 ISG15 ALG3 FAU RPS15 MICOS13 CCDC124 PLOD3 COPS6 YIPF2 SSBP4 ARL2 S100A13
TRAPPC1 EIF3G MCRIP1 ELOB RNH1 C12orf57 RPL37 NDUFB10 DRAP1 IFITM2 ATP6V1F RPS28 BAD RFX1 MRPS12 KRTCAP2 RELA COX6C CLPP TIMM13 MRPS21 NDUFB7 SSR4 CARD19 CCDC85B
LRFN4 RNASEK NDUFB11 ZNHIT1 RPS12 PHPT1 UQCR11 NDUFAF3 TBCB USE1 VPS28 RPL36 UBXN6 OTUB1 JOSD2 PPDPF CAVIN3 HSPB1 MRPL21 NDUFB9 RPL26L1 OST4 DNAJC4 TMEM208 MRPL55
RPL34 REX1BD RBM42 NDUFB2 NDUFA11 ADRM1 AURKAIP1 PALM COX5B TADA3 FIS1 NDUFA6 UBXN1 SCAND1 TXN2 RPS15A KDELR1 HOMER3 FLYWCH2 GPX4 NME3 PSMD8 PPP1R14B CREB3 GPR137
PSMD9 UBL7 SSU72 CHID1 RNF7 BTF3 UQCC3 FAM32A EIF3K NDUFA13 NDUFS7 FXYD5 CTDNEP1 NHP2 NTMT1 RTL8A DPM2 NBDY RNF181 MPG ZNF593 RPL29 PIN1 RPS29 ABHD14A
SELENOW NKIRAS2 MRPL54 SEZ6L2 NDUFB8 YIPF3 CCS AP2S1 MRPL27 TMA16 RPL36AL RPP21 PFDN5 FAAP20 DYNLL1 POLR2F MZT2B MED25 CCDC107 FKBP2 NAA38 TOMM6 CUTA HM13 HSD17B10
APRT PQBP1 MRPL2 COPE A1BG ROMO1 UQCC2 CIAO2B RPL18 LAMTOR2 NDUFA12 ATOX1 TOMM7 BEX3 RPS21 NEDD8 UBA52 DDX49 MAP1LC3A CENPB TIMM44 NPC2 SNRPB2 TMEM219 MTX1
CTC-487M23.8 PSME1 CSNK2B ELOF1 ATP5MF TMSB4XP4 LSM7 TRAPPC5 RP11-449H3.3 ABCF1 PDAP1 IFITM1 RPS16 IDH3G COX7A1 SF3A2 PPP1R14A PGLS RPL10 ESS2 SLC19A1 TRIP6 UQCRH TCEAL3 MRPL4
LSM10 S100A16 SRM UBL5 NDUFA2 PARK7 RFXANK RPS9 STUB1 NDUFS5 UQCRQ SIL1 WDR18 P3H4 B3GAT3 SF3B4 SELENOM POLR2I UXT VEGFB COMMD6 MCRS1 HIGD2A RNASEH2C SNU13
NDUFS6 TECR RPS13 SUPT4H1 BSG IFITM3 MRPS18B MRPL52 PET100 LAMTOR4 COX4I1 EIF2S2 EIF1 RPS5 H2AJ PLD3 BRD3 PSMB10 ANAPC11 NELFE G6PC3 DBI FRG1HP SSR2 COX6A1
WDR83OS BANF1 ERCC1 MRPL57 CRYAB AKT1S1 ARL8A SNRPD2 NOSIP TSPAN4 TMEM258 MRPL34 NUDC PSMB7 NDUFAF2 COPS9 PSMB6 RBX1 MRPL20 AC016739.2 GPS1 TCF25 BBLN RPLP2 SNRPD3
RHBDD3 MRPS24 MRPL24 MAP2K7 PAM16 AC012314.1 AC012314.2 AC012314.3 AC012314.4 AC012314.5 AC012314.6 TIMM8B GABARAP UQCR10 COXFA4 MANBAL GADD45GIP1 GTF2F1 CLTA DPM3 RAB13 CD63 SERF1B COX8A PNKD

Transcription factor: CXXC5 (CXXC finger protein 5)
